Relations of Homo sapiens NTF3 in curated interaction databases, through Pathway Commons

NTF3 interacts with BDNF (BIND/IntAct/DIP/BioGRID/HPRD) [PMID 7703225, 8241191, 33961781]; CA1 (BioGRID) [PMID 33961781]; CLTCL1 (BioGRID) [PMID 33961781]; COL6A1 (BioGRID) [PMID 33961781]; DOK6 (IntAct) [PMID 20565848]; DYNC1H1 (IntAct) [PMID 32814053]; FGFR4 (BioGRID) [PMID 33961781]; HARS2 (BioGRID) [PMID 33961781]; HNRNPL (BioGRID) [PMID 28611215]; HOXB3 (BioGRID) [PMID 1645620]; HSPA5 (BioGRID) [PMID 33961781]; ITIH3 (BioGRID) [PMID 26186194]; KCTD18 (BioGRID) [PMID 33961781]; LAMB1 (BioGRID) [PMID 26186194, 33961781]; LAMB3 (BioGRID) [PMID 33961781]; LAMC1 (BioGRID) [PMID 33961781]; LRP1 (BioGRID) [PMID 7537086]; MAD2L1BP (IntAct/BioGRID) [PMID 26186194, 28514442]; MAPK14 (HPRD) [PMID 9973222]; MEOX2 (IntAct/BioGRID) [PMID 25416956]; METTL5 (BioGRID) [PMID 33961781]; NGFR (BioGRID) [PMID 21261755]; NTRK1 (BioGRID) [PMID 8621424]; NTRK2 (BioGRID/HPRD) [PMID 8621424]; NTRK3 (IntAct/DIP/BioGRID/HPRD) [PMID 8621424, 9488719, 9973222, 10713102, 20565848].
NTF3 interacts with PRKAG2 (BioGRID) [PMID 31900314]; PYGB (IntAct/BioGRID) [PMID 26186194, 28514442]; PYGL (IntAct/BioGRID) [PMID 26186194, 28514442]; SLC29A2 (BioGRID) [PMID 18596692]; SORCS2 (IntAct) [PMID 24908487]; SORT1 (BioGRID) [PMID 21261755]; VWDE (BioGRID) [PMID 33961781].
NTF3 is in a complex with NGFR (CORUM) [PMID 18596692].